Organism: Mus musculus (genes given as human orthologs)
Source: Harmonizome dataset MPO Gene-Phenotype Associations
Set type: phenotype
Association: gene-phenotype associations from phenotyping studies of knockout mice
Measurement: association by various assays depending on phenotype

Genes (1):
- TMEM67 (transmembrane protein 67)

Set: increased forebrain size
greater than average size of the anterior of the three primary divisions of the developing chordate brain or the corresponding part of the adult brain (in vertebrates, includes especially the cerebral hemispheres, the thalamus, and the hypothalamus and especially in higher vertebrates is the main control center for sensory and associative information processing, visceral functions, and voluntary motor functions) (Mammalian Phenotype Ontology, MP_0012139)
Link: http://www.informatics.jax.org/searches/Phat.cgi?id=MP:0012139
